# stevensjohnson

Organism: Homo sapiens
Source: Harmonizome dataset GeneRIF Biological Term Annotations
Set type: biological term
Association: gene-biological term associations from literature-supported statements describing functions of genes
Measurement: association by literature curation

Genes (15):
ANXA1, FASLG, FPR1, HLA-A, HLA-B, HLA-C, IFNG, IL4R, KLRC2, KLRD1, MMP2, MMP9, PSORS1C1, PTGER3, TLR3
